type 1 melanocortin receptor binding
Macaca mulatta, Gene Ontology annotations

Binding to a type 1 melanocortin receptor.

Identifier: GO:0070996
Parent terms: is a melanocortin receptor binding
Aspect: molecular function
Evidence codes: IBA biological aspect of ancestor; IEA electronic annotation; ISS sequence or structural similarity

Genes annotated directly (3):
- AGRP (agouti related neuropeptide): enables, IBA
- ASIP (agouti signaling protein): enables, IEA; ISS
- MRAP (melanocortin 2 receptor accessory protein): enables, IBA; IEA
